microRNA set: MRPS33
Species: Homo sapiens
Database: miEAA, NPInter mature

microRNAs (36):
hsa-miR-100-5p, hsa-miR-106a-3p, hsa-miR-106b-3p, hsa-miR-132-3p, hsa-miR-139-3p, hsa-miR-20b-3p, hsa-miR-212-5p, hsa-miR-302a-3p, hsa-miR-302b-3p, hsa-miR-302d-3p, hsa-miR-302e, hsa-miR-320b, hsa-miR-346, hsa-miR-34a-3p, hsa-miR-34c-5p, hsa-miR-372-3p, hsa-miR-373-3p, hsa-miR-376a-3p, hsa-miR-376b-3p, hsa-miR-378a-5p, hsa-miR-378c, hsa-miR-449a, hsa-miR-449b-3p, hsa-miR-4676-3p, hsa-miR-4735-5p,
hsa-miR-4782-5p, hsa-miR-519d-3p, hsa-miR-520a-5p, hsa-miR-520b-3p, hsa-miR-520c-3p, hsa-miR-520d-5p, hsa-miR-520e-3p, hsa-miR-520f-3p, hsa-miR-526b-3p, hsa-miR-532-3p, hsa-miR-93-3p
